AP000304.2
Homo sapiens, miEAA, NPInter mature

microRNAs (31):
hsa-miR-133b hsa-miR-503-3p hsa-miR-15b-5p hsa-miR-497-3p hsa-miR-300 hsa-miR-136-3p hsa-miR-424-5p hsa-miR-520c-3p hsa-miR-19b-1-5p hsa-miR-377-3p hsa-miR-302a-3p hsa-miR-195-3p hsa-miR-23c hsa-miR-23a-3p hsa-miR-106a-3p hsa-miR-493-5p hsa-miR-4262 hsa-miR-302b-3p hsa-miR-520a-5p hsa-miR-181b-3p hsa-miR-130a-3p hsa-miR-876-5p hsa-miR-223-3p hsa-miR-372-3p hsa-miR-27b-3p
hsa-miR-373-3p hsa-miR-23b-3p hsa-miR-16-1-3p hsa-miR-103a-2-5p hsa-miR-381-3p hsa-miR-205-5p
